Signature: Lymphoma_Shin07_20genes
Species: Homo sapiens
Database: GeneSigDB
Description: Table 3 Cluster 2 selected up-regulated genes
Tissue: Lymphoma
Study organism: Human
Platform: affy_U133A
Source paper: PMID 17638852, Table31

Genes (19):
LORICRIN, FCGBP, MATN4, PPFIBP1, SEMA3B, PARD3, LCE2B, NFIC, ST6GALNAC2, CTNNBIP1, LTBP4, EPS8L1, TCF7L1, FLG, CD207, CST6, LAMC3, COL7A1, HLA-DQB2
